glycolipid metabolic process
Homo sapiens, Harmonizome dataset GO Biological Process Annotations 2023

The chemical reactions and pathways involving glycolipids, a class of 1,2-di-O-acylglycerols joined at oxygen 3 by a glycosidic linkage to a carbohydrate part (usually a mono-, di- or tri-saccharide). Some substances classified as bacterial glycolipids have the sugar group acylated by one or more fatty acids and the glycerol group may be absent. (Gene Ontology, GO_0006664)

Link: http://amigo.geneontology.org/amigo/term/GO_0006664
Set type: biological process
Association: gene-biological process associations from curated gene annotations
Measurement: association by literature curation

Genes (34):
- ABCA2 (ATP binding cassette subfamily A member 2)
- B3GALNT1 (beta-1,3-N-acetylgalactosaminyltransferase 1 (Globoside blood group))
- B3GNT5 (UDP-GlcNAc:betaGal beta-1,3-N-acetylglucosaminyltransferase 5)
- B4GALNT1 (beta-1,4-N-acetyl-galactosaminyltransferase 1)
- CERK (ceramide kinase)
- CPTP (ceramide-1-phosphate transfer protein)
- ENPP7 (ectonucleotide pyrophosphatase/phosphodiesterase 7)
- FUCA1 (alpha-L-fucosidase 1)
- FUT2 (fucosyltransferase 2 (H blood group))
- GALC (galactosylceramidase)
- GBA2 (glucosylceramidase beta 2)
- GBA3 (glucosylceramidase beta 3 (gene/pseudogene))
- GBGT1 (globoside alpha-1,3-N-acetylgalactosaminyltransferase 1 (FORS blood group))
- GLB1 (galactosidase beta 1)
- GLTP (glycolipid transfer protein)
- GM2A (ganglioside GM2 activator)
- NAGA (alpha-N-acetylgalactosaminidase)
- NEU2 (neuraminidase 2)
- NEU3 (neuraminidase 3)
- PGAP1 (post-GPI attachment to proteins inositol deacylase 1)
- PGAP3 (post-GPI attachment to proteins phospholipase 3)
- PIGW (phosphatidylinositol glycan anchor biosynthesis class W)
- SCCPDH (saccharopine dehydrogenase (putative))
- SMPD1 (sphingomyelin phosphodiesterase 1)
- ST3GAL2 (ST3 beta-galactoside alpha-2,3-sialyltransferase 2)
- ST3GAL4 (ST3 beta-galactoside alpha-2,3-sialyltransferase 4)
- ST3GAL6 (ST3 beta-galactoside alpha-2,3-sialyltransferase 6)
- ST6GALNAC3 (ST6 N-acetylgalactosaminide alpha-2,6-sialyltransferase 3)
- ST6GALNAC4 (ST6 N-acetylgalactosaminide alpha-2,6-sialyltransferase 4)
- ST6GALNAC6 (ST6 N-acetylgalactosaminide alpha-2,6-sialyltransferase 6)
- ST8SIA6 (ST8 alpha-N-acetyl-neuraminide alpha-2,8-sialyltransferase 6)
- SUMF1 (sulfatase modifying factor 1)
- UGCG (UDP-glucose ceramide glucosyltransferase)
- UGT8 (UDP glycosyltransferase 8)
